GO term: cellular response to nitrosative stress
Species: Rattus norvegicus
Database: Gene Ontology annotations
Description: Any process that results in a change in state or activity of a cell (in terms of movement, secretion, enzyme production, gene expression, etc.) as a result of a nitrosative stress stimulus. Nitrosative stress is a state often resulting from exposure to high levels of nitric oxide (NO) or the highly reactive oxidant peroxynitrite, which is produced following interaction of NO with superoxide anions.
Identifier: GO:0071500
Parent terms: is a response to nitrosative stress; is a cellular response to chemical stress
Child terms with annotated genes: intrinsic apoptotic signaling pathway in response to nitrosative stress (1)
Aspect: biological process
Evidence codes: IEA electronic annotation; ISO sequence orthology

Genes annotated directly (3):
- Atg5 (autophagy related 5): involved in, IEA; ISO
- Atm (ATM serine/threonine kinase): involved in, ISO
- Stox1 (storkhead box 1): involved in, IEA; ISO

Further genes annotated to more specific terms (1):
Ddit3
